Organism: Homo sapiens
Source: Gene Ontology annotations
Aspect: molecular function
Evidence codes: IBA biological aspect of ancestor; IDA direct assay; IEA electronic annotation; IMP mutant phenotype; TAS traceable author statement

Genes annotated directly (7):
- SLC29A1 (solute carrier family 29 member 1 (Augustine blood group)): enables, IDA PMID:10722669; IDA PMID:12527552; IDA PMID:35790189; TAS PMID:8986748; 3 more
- SLC29A3 (solute carrier family 29 member 3): enables, IDA PMID:15701636; IMP PMID:19164483; IDA PMID:20595384; IDA PMID:28729424; 3 more
- SLC28A3 (solute carrier family 28 member 3): enables, IEA
- SLC29A2 (solute carrier family 29 member 2): enables, IDA PMID:10722669; IDA PMID:12527552; IDA PMID:12590919; IDA PMID:16214850; 6 more
- SLC29A4 (solute carrier family 29 member 4): enables, TAS; IEA
- SLC28A1 (solute carrier family 28 member 1): enables, IEA
- SLC28A2 (solute carrier family 28 member 2): enables, IEA

Further genes annotated to more specific terms (3):
- SLC22A1 (solute carrier family 22 member 1)
- SLC22A2 (solute carrier family 22 member 2)
- SLC25A26 (solute carrier family 25 member 26)

GO term: nucleoside transmembrane transporter activity
Enables the transfer of a nucleoside, a nucleobase linked to either beta-D-ribofuranose (ribonucleoside) or 2-deoxy-beta-D-ribofuranose, (a deoxyribonucleotide) from one side of a membrane to the other.
Identifier: GO:0005337
Parent terms: is a nucleobase-containing compound transmembrane transporter activity; is a carbohydrate derivative transmembrane transporter activity
Child terms with annotated genes: nucleoside:sodium symporter activity (4); purine nucleoside transmembrane transporter activity (4); pyrimidine nucleoside transmembrane transporter activity (8)
